microRNA set: purine nucleobase transmembrane transport (GO:1904823)
Species: Homo sapiens
Database: miEAA, GO Annotations indirect mature

microRNAs (103):
hsa-miR-103a-3p hsa-miR-106a-3p hsa-miR-106a-5p hsa-miR-106b-5p hsa-miR-107 hsa-miR-1193 hsa-miR-122-3p hsa-miR-1224-3p hsa-miR-1225-5p hsa-miR-1244 hsa-miR-1245b-3p hsa-miR-1261 hsa-miR-1281 hsa-miR-1301-3p hsa-miR-17-5p hsa-miR-186-5p hsa-miR-1976 hsa-miR-208a-5p hsa-miR-208b-5p hsa-miR-20a-5p hsa-miR-20b-5p hsa-miR-26b-5p hsa-miR-302a-3p hsa-miR-302b-3p hsa-miR-302c-3p
hsa-miR-302d-3p hsa-miR-302e hsa-miR-3121-5p hsa-miR-3130-3p hsa-miR-3133 hsa-miR-3194-5p hsa-miR-3663-5p hsa-miR-3682-5p hsa-miR-371a-5p hsa-miR-371b-5p hsa-miR-372-3p hsa-miR-372-5p hsa-miR-373-3p hsa-miR-373-5p hsa-miR-378a-5p hsa-miR-421 hsa-miR-4253 hsa-miR-4275 hsa-miR-4279 hsa-miR-432-3p hsa-miR-433-3p hsa-miR-4470 hsa-miR-4485-5p hsa-miR-4506 hsa-miR-450b-5p
hsa-miR-4703-3p hsa-miR-4705 hsa-miR-4709-5p hsa-miR-4719 hsa-miR-4722-3p hsa-miR-4731-3p hsa-miR-4731-5p hsa-miR-4789-5p hsa-miR-4790-3p hsa-miR-4793-3p hsa-miR-4801 hsa-miR-4802-3p hsa-miR-490-5p hsa-miR-497-3p hsa-miR-5047 hsa-miR-5089-5p hsa-miR-512-3p hsa-miR-5197-5p hsa-miR-519d-3p hsa-miR-520a-3p hsa-miR-520b-3p hsa-miR-520c-3p hsa-miR-520d-3p hsa-miR-520e-3p hsa-miR-520g-3p
hsa-miR-520h hsa-miR-526b-3p hsa-miR-544a hsa-miR-548aa hsa-miR-548ap-3p hsa-miR-548t-3p hsa-miR-5589-5p hsa-miR-5683 hsa-miR-6131 hsa-miR-616-5p hsa-miR-619-5p hsa-miR-640 hsa-miR-6506-5p hsa-miR-6516-5p hsa-miR-6727-3p hsa-miR-6747-3p hsa-miR-6778-3p hsa-miR-6782-3p hsa-miR-6790-3p hsa-miR-6807-5p hsa-miR-6821-3p hsa-miR-6843-3p hsa-miR-6848-3p hsa-miR-6849-3p hsa-miR-6862-5p
hsa-miR-7156-3p hsa-miR-767-5p hsa-miR-93-5p
